CELGOSIVIR
Homo sapiens, Probes & Drugs

Targets (4):
- GAA (alpha glucosidase): inhibitor; drug target
- MGAM (maltase-glucoamylase): inhibitor; drug target
- SI (sucrase-isomaltase): inhibitor; drug target
- MGAM2 (maltase-glucoamylase 2 (putative)): inhibitor; drug target
